# Validated nuclear estrogen receptor beta network

Organism: Rattus norvegicus
Source: NCI-Nature Pathway Interaction Database, Enrichment Map gene sets
Note: members projected from human orthologs

Genes (14):
- Ncoa2 (nuclear receptor coactivator 2)
- Smarca4 (SWI/SNF related BAF chromatin remodeling complex subunit ATPase 4)
- Nedd8 (NEDD8 ubiquitin like modifier)
- Nr0b1 (nuclear receptor subfamily 0, group B, member 1)
- Uba3 (ubiquitin-like modifier activating enzyme 3)
- Zfp709 (zinc finger protein 709)
- Ube2m (ubiquitin-conjugating enzyme E2M)
- Nr0b2 (nuclear receptor subfamily 0, group B, member 2)
- C3 (complement C3)
- Ncoa1 (nuclear receptor coactivator 1)
- Smarcb1 (SWI/SNF related BAF chromatin remodeling complex subunit B1)
- Esr2 (estrogen receptor 2)
- Ncoa3 (nuclear receptor coactivator 3)
- Smarce1 (SWI/SNF related BAF chromatin remodeling complex subunit E1)
